Organism: Rattus norvegicus
Source: Alliance of Genome Resources disease annotations
Evidence codes: IEA electronic annotation

Associated genes (1):
- Prom1 (prominin 1): implicated via orthology, IEA based on PROM1 (Hsa)

Disease: retinal macular dystrophy 2
A retinal macular dystrophy characterized by slowly progressive ''bull's eye'' maculopathy, mild visual impairment, and central scotomata that has material basis in heterozygous mutation in the PROM1 gene on chromosome 4p15.32.
Identifier: DOID:0070517
Synonyms: MCDR2; retinal macular dystrophy type 2
Parent terms: is a retinal macular dystrophy
